Organism: Homo sapiens
Source: Enrichr library PheWeb 2019
Set type: genes mapped to variants associated with a trait
Resource: http://pheweb.sph.umich.edu/

Genes (29):
FRMPD3, ITGA5, MRTFB, UBE3A, XPNPEP1, EPHA5, SLC9A6, SLC1A3, HTR3A, MINPP1, PDE10A, PHTF2, MID1IP1, NAMPTP1, KLHL29, DNAH17, GAB1, TWIST1, RTN4, KCTD12, NAT2, EIF2B5, SLC7A2, FNDC3B, RSBN1L,
MAF, TMEM132C, DENND1B, TJP1

Gene list: Substance addiction and disorders
